Organism: Mus musculus
Source: Mouse Genome Informatics, Mammalian Phenotype annotations of single-gene genotypes

Genes whose perturbation gives this phenotype (2):
- Sbds (SBDS ribosome maturation factor): Sbds<em1(SBDS*)Dbau>/Sbds<em1(SBDS*)Dbau>
- Ak6 (adenylate kinase 6): Ak6<tm1.1Zhexf>/Ak6<+> PMID:27477389

Phenotype: abnormal ribosome biogenesis
any anomaly in the process that results in the biosynthesis of constituent macromolecules, assembly, and arrangement of constituent parts of ribosome subunits; including transport to the sites of protein synthesis
Identifier: MP:0014242
Synonyms: abnormal ribosomal biogenesis and assembly
Parent terms: is a abnormal ribosome physiology
